Relations of Homo sapiens TRAT1 in MSigDB transcription factor motif sets, through Pathway Commons

TRAT1 has its expression controlled by ETS2.